Compound: GDC-0941
Species: Homo sapiens
Database: DSigDB
Evidence: ChEMBL activity

Targets (1):
- PIK3CA (phosphatidylinositol-4,5-bisphosphate 3-kinase catalytic subunit alpha)
